Organism: Danio rerio
Source: Alliance of Genome Resources disease annotations
Evidence codes: IEA electronic annotation

Associated genes (2):
- gsnb (gelsolin b): implicated via orthology, IEA based on GSN (Hsa)
- gsna (gelsolin a): implicated via orthology, IEA based on GSN (Hsa)

Disease: Finnish type amyloidosis
An amyloidosis that is characterized by abnormal deposits of amyloid protein that mainly affect the eyes, nerves and skin and has material basis in mutations in the gelsolin gene (GSN), and has symptom corneal lattice dystrophy, has symptom bilateral facial paralysis, has symptom cutis laxa.
Identifier: DOID:0050637
Synonyms: AGel amyloidosis; amyloid cranial neuropathy with lattice corneal dystrophy; amyloidosis 5; amyloidosis due to mutant gelsolin; amyloidosis V; cerebral amyloid angiopathy, GSN-related
Parent terms: is a primary cutaneous amyloidosis; is a lattice corneal dystrophy
